# regulation of establishment of blood-brain barrier

Organism: Danio rerio
Source: Gene Ontology annotations
Aspect: biological process
Evidence codes: ISS sequence or structural similarity

Any process that modulates the rate, frequency or extent of the establishment of the blood-brain barrier, a selectively permeable structural and functional barrier that exists between the capillaries and the brain.

Genes annotated directly (1):
- reck (reversion-inducing-cysteine-rich protein with kazal motifs): involved in, ISS

Identifier: GO:0090210
Synonyms: regulation of establishment of BBB
Parent terms: is a regulation of cell development
Regulates: regulates establishment of blood-brain barrier
